# P38

Organism: Homo sapiens
Source: LncTarD

Positively regulated targets (1):
- LOC105374325 (uncharacterized LOC105374325): Focal segmental glomerulosclerosis, apoptosis process(+); PMID 30389788
